Creutzfeldt-Jakob disease
Homo sapiens, Enrichr library DisGeNET

Set type: genes associated with a disease
Resource: https://www.disgenet.org

Genes (88):
H4C4, SRD5A3, ABCB1, MT1M, PRKN, RGS7, ABCB6, RASA2, KCNA3, CHGB, PRDX2, YWHAB, MTMR7, TREM2, MT1H, ZBTB38, ATF6, HLA-DQB1, GH1, PKLR, APOE, TMEM171, SNORD3A, MT1F, MT1JP,
MT1IP, SERPINF2, SPRN, CD68, MT1L, PGAM1, GRN, GFAP, KRT73, BMP4, BACE1, MUL1, CYBB, PRND, ALG1, LAMC2, YWHAQ, BMP5, TUBB2A, MAGT1, AQP4, MT1B, IAPP, APP, NES,
MSL3B, GPI, CARD14, MT1A, ALB, ENO2, CFTR, PRNP, AIF1, CSF2, ACHE, AHSP, KLRC2, ALDH1A1, CD47, CPED1, C4BPA, MT1X, SNORA16B, MT3, CTSD, CASP3, FAS-AS1, NPAS2, HSPA4,
MTNR1A, AQP1, CBLL2, CHGA, HECTD2, MT1E, MAPT, MT1G, PLCXD3, EIF2AK2, AMT, ALPI, DHX16
